# microfilament motor activity

Organism: Aspergillus nidulans FGSC A4
Source: Gene Ontology annotations
Aspect: molecular function
Evidence codes: IBA biological aspect of ancestor; IEA electronic annotation

A motor activity that generates movement along a microfilament, driven by ATP hydrolysis.

Genes annotated directly (3):
- ANIA_04706 (type II myosin): enables, IBA
- myoA: enables, IBA; IEA
- ANIA_08862 (myosin 2): enables, IBA

Identifier: GO:0000146
Synonyms: actin filament motor activity; actin-activated ATPase activity; actin-dependent ATPase activity; actin-filament motor activity
Parent terms: is a cytoskeletal motor activity; is a polypeptide conformation or assembly isomerase activity; is a ATP-dependent activity
